COCH (Homo sapiens): relations recorded in MSigDB transcription factor motif sets

COCH has its expression controlled by FOXF2; FOXO4; MEIS1; STAT5A; STAT6.